INTS11 (integrator complex subunit 11) (part 1 of 10)
Homo sapiens, GTRD 20.06

Method: at least one ChIP-seq meta-cluster of the factor in the promoter, -1000 to +100 bp from the transcription start site

Bound genes (26034):
SLC66A3, ADAMTS2, JTB-DT, ENSG00000241622, MBD3, CRLF1, OTUB2, RALBP1P1, HMX1, ENSG00000271086, L3MBTL2, COG8, ZEB2-AS1, NUDT18, G6PC3, MRPL27, ENSG00000258376, F2RL1, MT-RNR1, ENSG00000230485, USP44, ENSG00000270228, MIR662, PDE6B, BCAS4,
ENSG00000263370, FAHD1, ENSG00000272250, DECR2, C17orf75, SRP14P3, FLRT2-AS1, ACSBG2, CASD1, LOC100507250, ST8SIA5-DT, TAF1, TNFRSF13B, TMEM116, ITPR1-DT, ENSG00000255606, AC007637.1, ATP8B1-AS1, NADK2-AS1, AC100793.2, LINC02985, THAP6, MT1G, NEGR1, ENSG00000225138,
AL162591.2, ENSG00000224110, TSHZ2, SQLE, BAMBI, MYBL1, TGIF2, LINC02289, PLAC1, AC007493.2, ENSG00000111850, ENSG00000269095, PLCH2, TMEM132E, DHFR2, ENSG00000226355, YTHDF3, ENTPD3-AS1, PRKAR1B-AS2, SNRNP27, LOC105377603, ISL2, RGS16, TPRXL, SCN11A,
CORO1C, ENSG00000220884, IPO4, PCDH7, RC3H2, TMEM242, MATN1-AS1, AL359378.1, ASIC3, DPPA2, RNU1-19P, AP000808.1, SYCP2, XRCC6, TMEM217, FAM86B2, PROX1-AS1, MDK, ENSG00000217372, C10orf143, NCOA3, PARN, DCTN2, AC009269.3, ENSG00000253415,
VCAM1, AC138512.1, GOLT1A, AP001046.1, RPL23AP6, ZBTB18, HAS2, CMC4, EPO, TTC38, AL359922.2, CDK16, B3GLCT, ENSG00000259375, AL161431.1, PCNA, NSA2, NDEL1, MAPK1, SNRPD3, RAB4A-AS1, GALNTL6, ENSG00000224458, TSPAN17, ALDH9A1,
PAK3, DNAL1, EPOR, ENSG00000236107, ENSG00000267022, PAAF1, C20orf204, AL020994.3, RBM33, PDRG1, GCA, LINC01108, MTHFD2P7, ENSG00000213569, CEP83-DT, ZDHHC21, PLCZ1, DCAF8L2, VAV1, LOC441179, LINC03100, SCGB2A1, IL17A, ENSG00000253379, GPR62,
CCT4, GPRASP1, RIOX1, ARMCX3, ENSG00000250309, MCAM, ENPP3, ENSG00000269859, ABCC5, AC243585.2, BBS12, PTBP3, ENSG00000230273, BCL2L2-PABPN1, NDRG2, CKMT2-AS1, PDLIM3, CCR7, Z99572.1, HACL1, PRKG1-AS1, SLC35G1, ENSG00000213946, TNC, ANKRD33,
ENSG00000259246, METAP2, FHOD3, NEDD4L, TMEM51, DPCD, MPP1, ALKBH5, ENSG00000230185, RPL13AP5, MID1, LPCAT2BP, ENSG00000270610, VMAC, OIP5, HSPB2-C11orf52, LRRC75B, TUFM, ENSG00000237661, KIAA0513, ENSG00000111671, PDHX, VMA12, LOC100419293, PRSS22,
ENSG00000213201, OXTR, SLC29A1, CASP8, AFG3L2, ENSG00000262660, LOC105370185, SEPTIN7-DT, SLC41A3-AS1, SCO2, KCNV1, DNAJB1, CRADD, PITX1, MIR6753, ENSG00000120709, AC137590.2, AC027335.1, CCN1, USP34-DT, LINC02611, PTOV1P1, ENSG00000258656, RPL21P81, TEAD1,
CBL, PSMD4, MLF2, ENSG00000272896, ZNF792, PDGFA, TFAP2E, SF1, AL021391.1, SLC37A1, ENSG00000228547, ANKRD19P, ENSG00000253455, LINC01656, TMEM177, LOC124903099, AL035658.1, ENSG00000229593, SBNO1-AS1, RNU6-1267P, SUN3, ZNF669, CDKN1B, NKX3-2, EEF1A1P34,
AGGF1, ENSG00000277867, CCDC43, ENO3, C2CD2L, ENSG00000250244, AL358876.2, ENSG00000257520, ENSG00000273340, MIR6729, ENSG00000229273, MIR432, FXYD6-AS1, ANKS3, AC106738.1, EXTL3, PRORSD1P, ENSG00000250448, PPP1R42, AC016168.1, RNF138P2, PRSS36, CLTCL1, SPRY1, AC024575.1,
ENSG00000256852, ZIK1, AP007216.1, PRX, DIS3L2, SLC25A15, USF2, COL4A1, ENSG00000224337, WHRN, UBQLN4, LOC107984399, Z82214.1, DLEC1, AC124067.1, CAT, AC103691.1, USP49, ENSG00000283151, DNAJA2, DNMT3A, SNX5, ANKRD1, LOC101929053, MIF,
IRF4, CSF1, ENSG00000272967, AC242426.3, DOC2B, RWDD4, MAP1S, EYS, ALDH1L2, SPTSSA, RAB31, PRC1-AS1, ENSG00000214812, MMGT1, ADGRG5, MED12L, ENSG00000257155, AC093503.1, RPS20, ZNF318, TSNAXIP1, ASB10, PCNX4, CFAP418-AS1, CFAP100-DT,
PDE7B-AS1, ENSG00000270814, ZNF474, LINC01465, LOC124905176, EMP3, MIR4638, CD101-AS1, WNT6, SIK3, HOXA13, ZMYND11, HYCC2, SELENOV, DERA, NFKBIL1, ZNF821, ANKRD37, LTN1, NCMAP, HTR3D, ENSG00000257052, MAGEA12, TNFRSF10A-DT, ENSG00000234571,
MIR595, TDRKH-AS1, AC011498.2, AC233702.9, SLC22A11, ENSG00000272277, RPL32P3, LTB4R, MTERF3, LINC01126, ENSG00000237637, IL17C, TSLIG3C, RPL5P34, CARMIL2, ZNF496, ENSG00000228624, PHLDA2, C12orf43, GMPPB, REC114, ENSG00000279172, EIF6, XXYLT1-AS1, CEP76,
ENSG00000224466, HMOX1, ENSG00000261804, PRLR, MIR6090, TENM2, PPP1R12B, ENSG00000283430, GTF2F2, AL357558.1, C6orf141, ENSG00000226986, EHD4, TXNRD1, SLC2A10, MED7, PRKACB, MRPS9-AS1, SPATA22, TIFA, INKA2-AS1, LRRC49, APOBEC3F, LINC00472, PDLIM1,
RNF111, PPP1R14D, C3orf80, ARHGAP4, MTF1, OR51A8P, NUDT8, FCGRT, AC011939.2, RPS15AP37, NT5DC2, ENSG00000232044, TUBA4A, FAM187A, NPEPPS, CYB5D2, RNASEH2B, AC022144.1, ENSG00000256720, RBM3, ENSG00000237436, KLHL32, ARRDC3-AS1, ENSG00000227946, ENSG00000227638,
ENSG00000280161, CCDC8, ABCA5, AL023803.3, ENSG00000260729, THTPA, AL161772.1, PPIL1, ZNRF3-AS1, TPGS1, MED15, AC006238.1, ENSG00000229694, ENSG00000283176, PTK2, COA1, GRPEL1, DLX2-DT, SRD5A3, HK2-DT, SIN3A, LYL1, POLD1, ENSG00000262133, LOC124906280,
RPL10, SLC2A6, EFCAB5, MIR4783, ADGRF1, PRR3, KHDC1-AS1, MED15P3, AL021026.1, ENSG00000227212, LRRC23, NOL8, H4C12, AC083843.2, BEND2, CYP46A1, RNU6-278P, ZNF721, SPART, AC092920.1, LINC02135, ENSG00000239443, SNHG17, RECQL, SLC25A48,
MPC1, YIF1A, DOCK3, ENSG00000232090, MIA3, SLC17A3, SLC4A8, DHCR7-DT, RAPGEF3, NAT9, MIR1268A, ENSG00000279551, ENSG00000279584, ZSWIM3, LOC100652758, OVCH1, LOC124903567, AC087481.3, ENSG00000260420, AP001178.1, ELMO1, AC104984.1, PAK1, AC009495.3, POLR2I,
ATG16L1, AL807757.2, OTOP3, ALOX12P2, ENSG00000228293, PSPC1, COMMD1, KIAA1671, GSC2, KPNA7, FGFBP3-AS1, MT-TK, MAP9, BRD9P2, ENSG00000266013, ENSG00000270607, ENSG00000228799, IRX5, STK35, AL451069.2, PNMA3, QPCTL, AC092068.2, ENSG00000258048, BAZ1B,
AL513327.1, ENSG00000254785, ENSG00000260174, MS4A14, RN7SKP190, TOP6BL, LCN10, MPP3, ENSG00000255045, ENSG00000260668, USP14, RPL5P28, AC100768.1, SPRYD3, WDR37, CDH1, NUDT14, CFAP90, TPM3P9, ENSG00000260101, BCAP31, RPS6KA3, ENSG00000155070, FAM131C, UFC1,
RTN4RL2, MBD2, SMIM29-AS1, STARD7, COL4A3, SPSB1, BTG2, VIL1, HEY2-AS1, C7orf57, RNU1-100P, ZBTB34, ENSG00000253390, AC106789.1, AC091133.3, TTK, IGHJ4, SLC25A10, OR51B4, STMND1, KLHL20, ENSG00000276107, AL731575.1, ENSG00000272436, DHRS3,
RPS2P47, Z82196.2, ENSG00000268723, ZFHX4-AS1, SLC25A38, LRRTM3, EFEMP1, ENSG00000259109, OR1J4, OR2T33, RABGGTA, ENSG00000272172, ETAA1, DNPH1, MAP3K6, IGHD4-23, SRMS, F11R, LOC124900175, SCYL3, SAXO3, ARHGAP9, ENSG00000259079, FRMD4B, CPT1C,
HSPA2, SRD5A3-AS1, EML4, ENSG00000243347, EPHB2, ENSG00000261459, DUSP28, ENSG00000268434, AC020978.6, CCDC102A, TM2D1, MIR3194, DAB2IP, MADCAM1, ENSG00000280893, CUL2, ATP6AP1-DT, BRMS1, TMEM253, LINC03048, GORASP1, ENSG00000279075, AP3D1, LOC101927605, ENSG00000229970,
ENSG00000248780, FLNB, LINC00471, ENSG00000224459, SNORD116-21, SHISA9, ENSG00000235669, ENPP6, CPEB1-AS1, ENSG00000276309, ENSG00000241810, CEP192, FGD5P1, EXOC3L4, AC051649.1, RPS25, SNHG25, ENSG00000248895, CABYRP1, ALDH3B1, SNORA11B, MRPL41, TRPC7-AS1, FAM181A-AS1, KLK2,
TP53TG5, SCOC, ENSG00000215478, ENSG00000233850, VIRMA-DT, MIR762, ENSG00000226864, AC007993.2, SOX15, MGAT4B, UCP3, CREB3L1, SNORD58B, C16orf54, LINC03015, FAM107B, ENSG00000233541, EPB41L3, NXN, HNRNPH2, ENSG00000269118, ENSG00000271040, CLDN6, ARPC1B, FAM13A,
MIR6793, SUMO3, UQCRC2, MIR153-1, ZNF691-DT, ZSCAN31, DPPA3P6, NIPSNAP3B, TRIM37, ZNF445, AC015849.3, ENSG00000254348, EEF1A1P8, ZNF703, ENSG00000275646, PERM1, ENSG00000259347, ENSG00000242588, RPS29P20, IGFL2-AS1, G3BP1, HMGCS2, GABPB2, SH3BP5L, NUS1,
ISL1, ENSG00000219682, MED20, SARNP, ENSG00000268790, PLAC9P1, NLGN4X, RPA3, MTND4LP21, LINC01582, FNDC11, HEY1, ENSG00000188646, ENSG00000237438, ENSG00000273948, ZNF519, TNFAIP1, AC018521.3, DMXL1, RBP5, PNLIPRP2, CASP14, SNORD43, RGS7BP, RPS23P1,
LINC02547, CDC42BPB, EMSY, CHRNA4, AP003555.2, CFAP157, ENSG00000283408, MYO3B-AS1, ADAM3A, TMEM45A, HDAC2, H2AC12, CHRNB3, PCDHAC1, SNX10-AS1, SH2D2A, RN7SKP60, AL136131.3, AC087521.3, MAP4K3-DT, ARL6IP6, ENSG00000270702, HSF4, SLC13A4, ING5,
ZCCHC2, ENSG00000234332, E2F4, NLRC5, DKC1, SLC25A14, ENSG00000250634, P3H2-AS1, TMSB4X, HYOU1-AS1, NDUFA9, ETS2, SNORD45A, ENSG00000251357, GNB5, CLPSL1, SGCA, LRP4, GPR83, LGALSL, JMJD7, LZIC, ENSG00000159247, KCNJ2-AS1, METTL26,
LOC105373496, CLSTN1, ENSG00000163156, RNF31, RMDN1, ITIH4, ENSG00000251435, LARGE1-AS1, CAV2-DT, LFNG, MIR4296, AC115102.1, ENSG00000234678, RNPEP, GCHFR, LINC01117, SNORD14E, LTBP3, ANKRD53, MIR5588, PLD3, PPP1R3G, MUC15, CNGB1, GTF2I,
ENSG00000256176, LOC124902727, ARF1, LOC400627, EML2-AS1, KRT10, PROCA1, ANKRD46, SDC3, FAIM2, ZNF660, UBE2V1P4, ASPSCR1, UBAC2, FCMR, C15orf40, SPANXB1, SNAI2, ENSG00000271644, CUTA, CASP7, IKBKB-DT, ZNF316, AL138760.1, AC006299.1,
PHACTR2, RIPK2, DEPDC1-AS1, C1orf167-AS1, CCNJ, HVCN1, FAM13C, POU3F2, RNU6-180P, FAHD2B, RPA2, FXYD5, EXOSC4, NSD2, ENSG00000258957, C5orf24, ENSG00000230311, AC092966.1, BEX2, GTSF1, ERCC6L, RNU6-955P, PTP4A2, AC051619.7, AL033528.2,
ENSG00000254064, ENSG00000255641, FAM153CP, FAM161B, AC016405.2, ENSG00000278406, ENSG00000216687, DIMT1, TAPBP, COMMD4, ENSG00000204434, AC008764.5, ENSG00000280231, ENSG00000225585, MT-TV, AMIGO3, CYB5R4, SNORA84, B4GALNT4, ANKRD13B, MAOB, OR7E90P, DICER1, ENSG00000225039, ENSG00000279796,
KATNAL2, TRAPPC11, FMC1-LUC7L2, NPHP3-AS1, CLDN14, ENSG00000242242, ENSG00000263125, SBNO1, TLK1, HUWE1, ENSG00000225806, ACOT2, ENSG00000266994, PRPF3, AL357033.3, CYBA, CNTN4, GGCTP1, THOC1, SMYD5, LINC02965, RNF34, ENSG00000270614, CLXN, SUPV3L1,
TMEM70, ADORA3, GRTP1-AS1, MICU2, LOC101928844, ENSG00000258384, SFT2D2, DEDD2, MIF4GD-DT, AL133492.1, YARS2, DFFB, SPIN2A, ZC3H6, ARHGAP15, ENSG00000258179, SYT9-AS1, FBLN2, SLC16A9, HYKK, LINC01485, GFI1, FZD9, ENSG00000274541, AC000068.3,
NXT2, CHURC1, RNA5SP415, RABL2B, ENSG00000266473, CCNE2, JPX, NDUFAF4, ENSG00000253605, ZBTB11-AS1, RNU6-1109P, AC123912.4, USP3-AS1, ENSG00000245768, AC073487.1, CATSPER2P2, MYO1B-AS1, SLC2A7, LINC02777, ZBP1, TAF1C, YOD1, ONECUT3, ENSG00000235746, PGPEP1L,
PINX1, DNAH2, MDN1, IP6K3, ENSG00000275359, SCRN1, ANAPC13, MNAT1, FAM227A, XRN1, ENSG00000232063, COL4A5, ENSG00000229498, LINC02475, ENSG00000234494, AC015961.2, ENSG00000259943, EXTL1, ENSG00000174840, ENSG00000263199, TMED2, UPF3B, F8, ADAM9, LOC124903931,
TMEM181, TMEM81, UNC50, ARMC12, ENSG00000251450, GHR, RARRES2, LINC01947, ENSG00000279791, LHPP, RN7SL160P, CCNF, RPS12P20, ENSG00000262539, D2HGDH, BOLA3-DT, RNU1-108P, NCOR2, PLAAT3, TRIM35, PRP4K, NAPA, USP35, ENSG00000256779, ENSG00000280363,
IBA57-DT, API5, SCAMP4, SP140, ACTR1B, PECAM1, ENSG00000279725, AC108002.1, ZNF446, LINC01567, FURIN, USP6NL, CLVS2, B4GAT1, MMP21, HPS5, LOC105371824, NPHP1, ZNF536, STARD8, CCDC15, AC010913.1, AC016405.1, IRF9, ELOCP18,
ENSG00000238162, AC008805.2, DLGAP3, NAALADL1, ENSG00000260924, AC138932.2, RAB26, ENSG00000278957, CCDC42, ENSG00000258793, AC090948.1, ICE1, DHH, PCSK1N, ZNRF2, AC138393.3, RPS8P8, FIRRM, ACTA2, GREB1L-DT, AC012508.1, TMEM30A-DT, TGFBI, SNAPIN, SCUBE1,
RNA5SP155, LINC02104, NCBP3, RNU4-90P, ACTBL2, GSTO3P, NDUFA1, AL162426.1, LINC01299, PLSCR1, ARHGEF38, ABCG4, AC091729.2, GLTC1, PHTF1, LOC105379327, GALNT6, ZBTB20-AS1, APC, DHRS4, RAB14, ATP8B3, PARVB, C21orf91, ENSG00000216425,
NUP42, NPTX2, ARFIP1, SPRED3, MRE11, GNAS, PTGES2, IL11, LOC105370941, CAPN7, KISS1R, PPP6R1, MIR6078, TAF10, STN1, RAB11B-AS1, RNF112, HSD17B7, CDKN1A, RGS6, MRAS, LCN15, CXCL8, SKP2, RMDN3,
TARS2, NBAS, GRB7, AL359792.1, PELI1, ACER3, ENSG00000248925, HIST2H2AA4, ENSG00000267532, AQR, MKRN4P, ENSG00000212769, SEPTIN10, H4C11, GPR179, SEC11C, ENSG00000280062, LINC02577, WHR1, NMT2, LOC100505942, IFNGR2, MPG, LOC124903398, CALY,
ZNF239, MEMO1P4, BRSK1, LOXHD1, ASCC1, MOB1B, SLC36A1, FGF1, ATP5MJ, PRPS1P1, TNPO3, WDR86, ENSG00000254388, PRDM10, PCDH8, MIR4453HG, YAE1-DT, ENSG00000269476, MYH14, IL2RA, SLCO4C1, H1-3, AC073641.1, WDR38, ENSG00000280890,
FZD4-DT, ENSG00000213209, ANKRD60, KMO, LOC100420254, ARHGDIA, CECR2, RBM18, CHST1, MIR4537, SUPT20H, ZUP1, ENSG00000250933, WDR27, UBP1, GRM5, SLC5A6, RPTOR, LOC105371240, DNM1L, WASHC3, CDH16, LINC02412, CITED2, AC018730.1,
HLA-V, ENSG00000246100, RNA5SP196, DPH7, KCTD19, CAPN12, WDR83, SLC4A9, ZMYM5, PPP1R3C, BET1L, TNFSF12-TNFSF13, TTI2, BTBD9, NNT, ABCG2, ENSG00000227491, FAIM, MIR7-3, CEP95, KCTD10, HTATIP2, BLOC1S1, ZNF287, DNMT3B,
ENSG00000227028, CALCB, IRGM, CDC25A, AC040174.1, LAMA1, COA6, EDEM1, ZNF236-DT, CFTR, SH3PXD2B, SCAND3-AS1, AREL1, EDIL3, METTL1, ENSG00000227038, RN7SL471P, ACSBG1, LRRCC1, TTC9B, DNAH10, CBFA2T3, SALL4P5, DEPDC1B, POLM,
MRRF, ENSG00000228667, JUP, PDPN, SIGMAR1, RN7SL525P, ALOX12, RPP14, LOC101927793, RIC3-DT, RNF139-DT, CLCNKB, FAN1, TBX6, KMT5B, TOMM40L, KAT7, SLC14A2, PRSS30P, NOL4, ENSG00000230530, CCND1, AC008738.7, MIR137HG, GSTM3,
MTRF1, ENSG00000253669, ENSG00000232874, ENSG00000226853, ENSG00000204860, ENSG00000199883, ATP6V1A, LINC01354, TBPL1, TFPI, ZFPM1, ENSG00000253543, ENSG00000258653, MIR3617, ZNF532, HPDL, KCP, ADAMTSL4, NKAIN2, PRPF4, ANHX, NDUFAF6, AC132872.2, ENSG00000182057, RN7SKP126,
SNORA21, RPL29, TAF8, HES2, NAA30, CGN, FAT1, AL031665.2, C2CD4C, HCAR1, PRRC2B, CHRAC1, TRA2A, TENM4, ZNF385B, TGM1, PUS3, DHRS9, C1D, HLTF, POP5, AP003396.3, MEF2C-AS2, GAS2L1P2, LINC01393,
ZNF16, DCAF16, TMEM91, SNAP47, ENSG00000228510, APOO, MIR1260B, ALDH3A2, MIR196A1, AC093249.2, AP001476.2, GTF3C2, SLC39A1, ZSWIM4, GPHN, MEDAG, OTUD7A, AC005229.4, TLCD1, METTL2B, ENSG00000230882, ZBTB16, ENSG00000268083, CPXM2, DALRD3,
FAM170A, LINC00870, KNG1, NPTXR, ENSG00000235554, TET3, LOC100128093, VPS9D1, ROR2, STOML1, SYDE2, ENSG00000229282, BTNL9, VIPAS39, MIDN, PXDN, RNF207, SNORD19B, LOC107985101, MRPS15, TTC12-DT, BCDIN3D, DDX31, B4GALT4, TRUB1,
SH3BGRL, MIR4482, NKD2, BRD9, LINC01502, MIDEAS, ENSG00000242308, ENSG00000261553, SPIN3, SERTAD2, DYNC2LI1, ENSG00000242337, POMP, LINC02268, ZNF662, PABPC4, SIX4, UBL7-DT, HSD17B6, CYB5A, MAP1LC3B2, ENSG00000235214, RPL26L1, HAP1, TMEM176A,
DDX4, AP002840.1, ENSG00000230323, GSPT1, PPP2R3B, TTC17, EPHX3, AL139288.1, NOL12, MGLL, COG6, S100PBP, CROCCP3, VPS13B-DT, SNURF, CNDP2, EXOSC7, XYLT1, CPM, CNKSR3, TNNT2, IPO9, AL355472.2, TM6SF2, ENSG00000269236,
TMEM74, APH1B, LOC124904809, UXS1, ENSG00000237580, KSR2, MRPS18C, SNHG4, RGPD3, RIPOR1, SPHK1, LINC00479, VWA3A, AL365181.1, ENSG00000264930, ICMT-DT, ELF4, PGBD5, LINC01198, MRPS22, OAZ2, LSG1, ENSG00000236165, ENSG00000224579, FBXW2,
ENSG00000261461, PARD6B, FRMD5, RNFT1-DT, ENSG00000233347, MIR4734, UBE2L5, LINC01350, ENSG00000251003, TANGO2, ENSG00000227953, SPART-AS1, ENSG00000280387, LINC02633, ENSG00000254320, ZNF267, ZNF512B, ENSG00000267157, SKA3, PTPN11, ADCY3, KLHL14, FAM13B, EML3, TSC22D1-AS1,
ENSG00000237057, SPI1, ENSG00000253535, ENSG00000271397, RPL17, ENSG00000239941, ENSG00000215023, CCDC117, NKX1-2, POLR2J2-UPK3BL1, RAB17-DT, TEX12, AP000347.2, DPP8, ENSG00000213888, AC005342.1, MCCC1, ERBB2, DISC1-IT1, FAHD2A, AC055716.3, NACC1, DNAH6, ENSG00000232115, TBXA2R,
CPSF4L, RAB37, ENSG00000253698, ENSG00000149557, LCORL, TSR2, RALB, FAM149A, OGFRL1, ZNF805, ST7L, ENSG00000244009, TMEM184B-AS1, FANCA, RGMB, NFATC4, FGFR3, ENSG00000223653, PYROXD1, ENSG00000254332, TEFM, TMEM39A, TRAJ39, MILIP, ZNF283,
RBM25, LINC01972, TSC2, TRIM27, FOS, CIC, UBA52, ENSG00000271857, MIR6827, ENSG00000253218, TKFC, BRF1, CACYBPP3, NXT1, ATXN3, B3GNT5, RESF1, ENSG00000256663, SPACDR, ARSJ, ADPRM, MAFF, SGCE, BHLHA15, RNU6-10P,
MCMBP, HACE1, DNAAF5, PPP1R13B, DDX51, AC105020.6, LRRC8B, ENSG00000225098, HIRA, RASL11A, NQO1-AS1, KRT17P3, CTSS, ENSG00000255581, STAB1, VDAC1, SLC39A10, VASH2, CAPN6, C19orf73, HERPUD2-AS1, C8orf90, CRTC1, ARFGEF3, MIR23B,
ENSG00000270876, MT-TD, AC017100.1, ENSG00000267312, CFAP410, BCL11A, EMC4, GJA5, PRIM2, RADIL, RPS2, PIWIL4, ZNF853, ENSG00000250264, PBRM1, ENSG00000223657, ENSG00000260887, HSPA1B, ENSG00000251203, ESYT3, LINC00051, PEX39, ENSG00000230138, JMJD1C-AS1, ENSG00000226193,
RANGRF, APOH, C11orf71, SIVA1, DMAC2L, AIG1P1, ENSG00000282996, ENSG00000249212, LAT2, YWHAH-AS1, ENSG00000272524, PIWIL2, MAVS, ESRRA, RHBDL1, IDH3G, ARHGAP40, GLDC, SAMM50, MRM3, PTGR1, LINC02846, MIR1225, SNHG16, MINDY2-DT,
ACP7, ESR1, UROS, SDF4, PROZ, PLCD4, MRFAP1L2, ZNF286A, RNU6-727P, MRM2, MED18, AL139412.1, DNAJC10, ENSG00000282870, AC136475.4, PRR23E, EHMT2, ENSG00000258285, SCRN3, LOC105373418, NCCRP1, ENSG00000258981, NOCT, WASHC2A, MADD,
RPS20P17, ENSG00000280607, ESRRG, FBXL16, GPR107, ENSG00000260249, PPP2R2C, NDUFB8, AC026124.2, CROCCP1, MYL6B-AS1, LOC100419572, ENSG00000279229, RNU6-919P, AKAP7, SRRT, RASGRP2, BLTP3A, TERB1, TOX4, PKN1, ALKBH3, CHDH, ASF1A, MGP,
AC004156.1, LGALS1, AIP, ZNF217, MED30, C1QTNF12, GAREM2, ZNF804A, PRAC2, ENSG00000223899, ENSG00000255507, GPRIN2, KCNH3, ENSG00000235050, MIR6803, POLD4, ENSG00000250850, ASNS, AP003465.2, AL589990.1, AL049874.3, AC002472.1, DAPK2, NPPB, ENSG00000249305,
PIK3C2B, PLBD1, BROX, AKT3, OGFOD3, ACAT1, FRS3, RNA5SP408, ENSG00000204031, PPP1R9A, ENSG00000228242, RN7SL478P, DSTN, LOC642361, ZNF771, TMEM167B-DT, GPRC5A, PMFBP1, RCVRN, HNF4G, SNAPC2, ZNF181, MALRD1, LOC105376944, ENSG00000224157,
ALOX5, RAD21, SNORA15, CAND1, ENSG00000261485, POP4, HMGN2, HBD, ENSG00000224358, AC009570.1, NOP14, VEGFC, AC073257.2, ENSG00000232599, LOC124909425, POU2AF3, ENSG00000232229, CHRM1, TOR2A, TNFRSF18, ENSG00000250938, CTTNBP2, DNAJB6, RPS10P11, VTCN1,
PORCN-DT, CFAP206, AC068286.1, ENSG00000223458, SNAPC5, CPT1B, PLIN1, FOXP2, SNTB1, ANAPC10, ENSG00000234087, NKIRAS1, HEXA, AL357314.1, SNORD2, LINC00574, ENSG00000270673, FGR, IK, MCM9, INTS15, ENSG00000232610, LINC00879, ENSG00000280334, EFCAB12,
TRIQK, SLC6A7, AL109614.1, ANKRD28, PAPLN, ENSG00000259725, ENSG00000265008, LOC105375610, TIAM1-AS1, KAT8, SNRK, TCEAL4, GRAMD1A, DCAF15, NELL1, RPL31P2, SEPTIN7P9, AC015853.2, WASL, TRPC3, RPS15P8, LINC01431, ADPRHL1, SLPI, AC144831.1,
ARSA, AC139530.1, ENSG00000258963, TFIP11-DT, ITGA8, FER1L4, SEPTIN11, ABHD17A, ZNF320, ENSG00000183929, MIR6874, ENSG00000169253, MIR433, PPP1R26, TMEM97P1, ZNF138, CERS2, ENSG00000238141, TTLL9, SUMO1, ILK, TCP11L2, ENSG00000251485, TUBA3GP, KRT18P17,
AL023806.1, LOC101929657, AC008731.1, DOCK6, ENSG00000255439, B3GALT5, TBC1D24, AC007114.2, SUSD6, PLK2, DCLRE1C, CABP2, RN7SL575P, DLL1, BEX4, ENSG00000260282, LIF-AS2, SPMIP8, XYLB, IFT74-AS1, AL135910.1, MIR466, IGLV1-36, MOB4, SLC25A21,
ENSG00000258813, HOXC13-AS, ENSG00000235333, ANAPC7, RNA5SP195, KIN, CCNH, PACRG-AS3, ENSG00000249830, MIR5582, LENG8, AC099508.1, AC100807.2, ENSG00000231702, ENSG00000256950, TMEM98, CTHRC1, ZNF385A, PNMA2, AC068418.1, LAMP5-AS1, AC015712.4, RGMA, STT3A, ZNF354C,
AC008011.2, GMPS, EOLA1, GRAP2, ENSG00000232380, NPIPB2, UNC93B6, CD83, U2AF2, KMT5AP3, TRIL, LINC01809, AC068473.5, VAPA, ENSG00000257718, SRSF8, ENSG00000272822, GPR180, SOX2, TXNIP, AC084030.1, TRAM1, RNF157, AP001107.4, FSIP2,
AC003685.1, HCG18, GPR6, ENSG00000213362, C1orf87, ZNF774, HYCC1, LOC124900554, ENSG00000227671, SPINT1, POLR2F, LIMK1, KIF4A, IFIT3, ENPP7, VAMP8, EIF4A2, DDX52, CAB39L, GBA2, RN7SL41P, ENSG00000261497, RNU2-39P, AC048382.6, AC073263.2,
RNU7-173P, RCL1, LINC01128, UBE2J1, RBAK-RBAKDN, RAD9B, PNP, MED6, MAL2, CDH22, SPEF2, NT5C1A, ENSG00000256925, ARHGDIB, ENSG00000256206, CD247, ZNF511, GPR199P, CD80, PCNP, LIME1, PRSS12, TXNDC9P1, RTL8C, DST,
LINC02590, GNG12, EPX, S100A6, LINC01278, BSN-DT, AL022157.1, MCF2L2, ENSG00000261821, HGS, ENSG00000239445, MYL11, HJURP, CARF, ZNF34, ENSG00000226781, TPM3, IKZF1, GREB1L, CARD16, ZNF341, CFAP69, ENSG00000226859, TMEM158, LINC02900,
LMX1A, NAB1P1, AC124861.1, SYSRN, DUSP11, PDGFRL, ABHD10, ZBTB38, ENSG00000271741, ERCC3, ZNF552, MIR107, THBS4, DOK1, SWT1, NFKBID, SLC22A8, LINC01767, PMP22, C8G, ANKRD49, ZC3H13, PEBP4, MAPKAP1, C3orf18,
POLH, WDFY1, ENSG00000264575, TRERF1, CCDC82, NDUFA13, STAM-DT, ARRB1, USP20, KRT82, AIPL1, ENSG00000233255, APOC3, CPD, AK4, RNU6-1322P, CCK, PTGER3, AL136307.1, ENSG00000267059, ENSG00000228519, SLC6A12, TMED10, ANKRD13C-DT, ENSG00000233483,
C8orf88, STX3, TIMM23B, RNU6-549P, CCNYL1, EVPL, BTRC, KIAA0319L, RPL13P2, MIR4508, ENSG00000248334, BMP8B, AC008808.1, SRRM4, ENSG00000268751, LINC01555, DLEU2, AC244453.2, ANKRD33B, ENSG00000249996, BCKDK, IQCH-AS1, RASGEF1A, LINC00968, BDKRB1,
NEFHP1, TMEM105, ACKR2, LOC124901827, CD101, NIPAL3, MYO9A, IQGAP3, MLH3, ENSG00000260991, ENSG00000279048, XPO4, NDUFA3, ENSG00000276185, ASB8, C3orf38, DCHS1, METTL13, C1QTNF1-AS1, S1PR2, IFT52, AGER, CACNA1I, ENSG00000234425, CEP295NL,
HAS1, RPL35P10, TASOR2, RNU6-850P, ENSG00000220635, AL162497.1, CDK11A, AL589739.1, CUZD1, LDHAL6B, LOC124902076, CNOT11, MICALL2, FASTKD2, GPR34, ZFP64, PKD2L1, DNM2, OR2W1, ASB7, ANP32B, AC006483.2, MTA1-DT, MIR4522, VPS37B,
C20orf96, DDX20, Z96074.1, ANXA2R, CCNE1, ERP44, CCER2, KIAA1328, LINC00652, ENSG00000279905, AARS1, RNU6-1018P, ALG5, AC121764.1, ENSG00000267598, MIR3665, DNAJC28, EXOSC2, FAUP4, CRBN, CDC40, ENSG00000265316, ZNF343, HLA-DPA1, ENSG00000259755,
ZFC3H1, AUH, FIGNL2, PRAG1, ENSG00000230227, LINC00689, GRIK3, SMIM19, FRG1CP, SHBG, PML, RPL13P8, LOC102724159, NUDT16L2P, RSPH1-DT, PIN4, ALDH1A1, RBFOX1, TNFRSF11B, KIRREL3, MIR4418, RBBP5, ENSG00000215286, AL663074.1, KCNK13,
ACTR8, SNX29, CHKB, LOC105371083, CD81-AS1, KBTBD3, MRPL13, MBTD1, GALNT4, COX6A2, AIMP1, PRDM5, ENSG00000251279, TCN2, GIRGL, NEK3, C6orf136, FAM149B1, PSMD9, ZNF32, ENSG00000256898, CREB3L4, ANKRD11, LINC01572, IDO1,
FREY1, HTATSF1, ZNF837, PAX6, PTBP1, ENSG00000203546, PAN3, GLUL, DSC2, ZNF740, PTRHD1, MIR7151, AC007283.1, SDR39U1, ENSG00000273084, SDC2, GRHL3, FGD5, PYY2, ENSG00000230450, RFX2-AS1, AC114271.1, PGS1, MICOS10-DT, CCN6,
AC015912.3, RGS12, AC112220.2, LINC03013, POLR1A, ZDHHC18, ENSG00000258256, OLFML2B, ADAD2, SLC39A9, RNU6-920P, GPATCH1, THAP10, TRIM13, TSEN15, AGO1, KRT8P36, CYSTM1, VPS26C, ENSG00000225521, ARHGEF18, AC144450.1, RAD54L2, AL122125.1, SHC4,
ENSG00000237265, ENSG00000215838, ENSG00000270316, ENSG00000231550, ZDHHC7, WASH5P, DDX6, GNE, GIGYF2, KLF5, SLC12A5, AC133919.2, LINC01176, MANEA-DT, ENSG00000273571, ENSG00000227261, AC006116.9, EIF2AK1, LINC02042, ARHGEF1, POLRMTP1, MT1IP, AL161937.1, MRPS31P5, COBLL1,
AC106791.2, RFPL3S, CFAP20, TTLL4, PPBPP2, FGD6, ENSG00000261072, SLIT1, ENSG00000231441, AC048341.2, SERPINE1, MAFK, FBXL3, AL353780.1, LINC02882, MIR3650, CARNMT1, ENSG00000236153, ENSG00000259603, RNU6-1099P, CSKMT, ENSG00000279409, POLR3K, SEC14L1, SH3BGRL3,
RNU6-110P, DLGAP1-AS3, NCKAP1L, ENSG00000227438, SLFN12L, MIR4665, B4GAT1-DT, POU2F3, CALCOCO2, INA, DLGAP5, MSLN, LINC02868, NLGN1, SOWAHB, MIR3616, EPM2AIP1, SMIM13, PPP1R13B-DT, LOC101928965, HCFC1, ENSG00000204060, RPS11, ABTB3, PIEZO1-AS1,
RPS2P34, MAN2C1, MGAT3, RPL19, ENSG00000240751, PIGFP3, ENSG00000244239, CTNNA1-AS1, SLC47A1P1, MKS1, EGOT, GDF3, GTF2F1, UBR4, AL353708.1, MIR548AU, ZFP69, BTBD8, LOC105370455, UPF2, ZFTRAF1, TSPOAP1-AS1, NAXE, DPM3, H2AC13,
CUL7, LDAF1, MBNL2, TMEM71, PRSS16, ENSG00000233766, ENSG00000240790, SLC30A8, ENSG00000264834, ACTR3C, LIG1, TMEM18-DT, RPSAP22, SPTLC2, ENSG00000280362, EVI2A, CNTNAP3, JAG1, AL360181.2, RBM27, RBFOX2, ENSG00000261423, LRRC27, MIR3651, GBX1,
UBE2B, CDK17, YDJC, GPR176-DT, ENSG00000229485, CYP3A4, NRK, MED21, IPO7, MAP2K3, AC009560.1, ISCU, CHD2, AGBL2, CNOT6, BAIAP3, FFAR2, ENSG00000257221, PSMA3, LOC101928087, RLBP1, BCAS3, DPY19L4, NAPG, AC245060.5,
PLVAP, BTG1, YEATS4, ATF1, AL392046.1, ENSG00000229421, SLC2A1-DT, SLC30A7, ENSG00000198211, SDHA, MIR148A, SLC18B1, PARP1P1, IL27RA, SLC44A2, SLC35F6, HROB, CWC15, FAM87A, AL117335.1, DDAH2, AC022916.1, AL031123.2, SAMD11, CDHR2,
NUB1, RETREG2, TIPIN, LINC01089, ENSG00000234142, ENSG00000205360, TMEM18, ENSG00000273184, PRR5, HYI, ENSG00000231909, LSM4, HCRTR1, ENSG00000253929, UBR5, TMEM200B, AL133346.1, TAB1, RCN2, BRF2, ALKAL2, TRPC6, DVL3, FSCN1, CASC9,
MIR3936HG, RN7SL356P, AC084082.1, ARAP2-AS1, ENSG00000283590, ZNF770, FH, AP1S2, AC005277.1, FRG1, TRIM65, ENSG00000225808, LOXL1, NF1, LGALS8, AC011840.3, E2F2, ENSG00000263648, RN7SL736P, MYRF, PLEKHJ1, BEND3P2, AC092171.4, CCDC40, TTYH3,
ADAM2, LRRN4, ATP23, THAP4, CCDC171, LINC01605, HOXC13, EGF, ENSG00000176654, HRH3, ENSG00000231547, AL353052.2, PINK1, RBM22, TIGD2, MOSPD2, VTRNA1-2, RNPEPL1, GPR75, PPIP5K2, LIN37, GUF1, ENSG00000231856, SUGT1P4-STRA6LP, POU5F1P6,
DPY19L2P4, TCF25, AP001619.1, AL132857.1, ATG101, TMEM183BP, IGHD1-26, RNF223, ADAP1, SMARCB1, COX5A, MTHFD1, MYO7A, SNRPC, KIF3B, SMNDC1, PPARG, ENSG00000274934, ZDHHC9, DGKE, ADGRD1, C19orf38, LOC100418885, ENSG00000255339, MIR596,
SETD2, ELMOD3, LOC100288001, AC108482.1, TCERG1L, CENPL, UQCRB-AS1, FOXO1, ENSG00000225880, CCDC134, C8orf58, ENSG00000203441, HAGHL, ENSG00000268518, ST13P17, ENSG00000242687, ENSG00000262703, TSFM, GPC5, HSPA9, ZFAND2A, H6PD, ZNF570, ENSG00000260498, RAB5B,
POU3F3, AC080188.1, AC010205.1, AC108142.1, ENSG00000280186, AC004241.4, RER1, DMXL2, RAP2C-AS1, AC015849.4, ENSG00000197744, MORC2-AS1, AL928654.2, POLR3E, XKR4-AS1, IFFO2, ITGB3BP, ALG1L10P, ZNF667-AS1, TBC1D25, ATP2B1-AS1, AL049597.2, ZNF148, MTHFD2, AC127029.2,
KMT2B, AC073283.2, C9orf47, MISP, PPP4R1, CRACR2B, ENSG00000267376, SH2B3, TXNL1, CAB39P1, IL13RA1, STOX2, TRBV25-1, CCNG1, ENSG00000240050, HNRNPUL2-BSCL2, HIF3A, TDRD6, MUC12, ABCB5, LIMA1, HILPDA, RN7SL23P, ARFGEF2, GMPR,
PLXNA2, ENSG00000164616, LLPH, CFAP300, PPARA, DRD3, CAMSAP2, FMR1, AC025165.5, SLC27A2, CHP1, UPF1, AC079075.1, ENSG00000242529, PPIE, STX16, MIR454, ZNF17, CCSER2, ENSG00000224187, FN3KRP, PIF1, MAD1L1, THAP8, HMGA1,
AL136301.1, DDIT4L, GPT, ENSG00000259720, MRPS21, PTHLH, SEMA4A, NUDT19, AL928596.1, SLC26A2, ENSG00000271119, ENSG00000253633, CFAP65, ENSG00000229749, AGRN, REEP6, LPP, LINC00852, LOC100128770, PPEF1, ENSG00000282682, PRKAG3, RAVER2, AC015574.1, RRM1,
PAK5, SLC25A16, SLC35F3, IMPACT, ENSG00000213430, AC022098.4, TTLL12, DHRS7C, CDH15, ENSG00000279699, ENSG00000254554, ROSSALIND, COX6C, SYT4, NKX2-5, CXCR4, P2RX4, UQCC4, ACE2-DT, AL158151.3, MRPS12, CNN3, CDC37L1-DT, MYOZ1, RNU6-430P
